Organism: Homo sapiens
Source: Probes & Drugs

Targets (5):
- ALDH1A1 (aldehyde dehydrogenase 1 family member A1): biochemical pActivity 4.4
- ALPL (alkaline phosphatase, biomineralization associated): biochemical pActivity 5.88
- AMPC: biochemical pActivity 4.2
- HSD17B10 (hydroxysteroid 17-beta dehydrogenase 10): biochemical pActivity 4.55
- KDM4E (lysine demethylase 4E): biochemical pActivity 4.5

Compound: WAY-337271
